GO0010833 telomere maintenance via telomere lengthening
Mus musculus, miEAA, miRWalk GO mature

microRNAs (2):
mmu-miR-149-5p mmu-miR-7b-5p
